Organism: Homo sapiens
Source: miEAA, NPInter mature

microRNAs (18):
- hsa-miR-130a-3p
- hsa-miR-130b-3p
- hsa-miR-19b-1-5p
- hsa-miR-202-3p
- hsa-miR-301a-3p
- hsa-miR-301b-3p
- hsa-miR-30b-3p
- hsa-miR-30d-3p
- hsa-miR-30e-3p
- hsa-miR-329-3p
- hsa-miR-3529-5p
- hsa-miR-362-5p
- hsa-miR-3666
- hsa-miR-384
- hsa-miR-4295
- hsa-miR-454-3p
- hsa-miR-495-3p
- hsa-miR-5688

microRNA set: NONHSAG000442
